microRNA set: antifungal humoral response (GO:0019732)
Species: Homo sapiens
Database: miEAA, GO Annotations indirect mature

microRNAs (24):
hsa-miR-7110-3p, hsa-miR-6817-3p, hsa-miR-6728-3p, hsa-miR-3664-5p, hsa-miR-16-5p, hsa-miR-4768-5p, hsa-miR-423-5p, hsa-miR-6837-3p, hsa-miR-214-3p, hsa-miR-4743-3p, hsa-miR-18a-3p, hsa-miR-6833-3p, hsa-miR-3191-5p, hsa-miR-412-3p, hsa-miR-6809-3p, hsa-miR-26b-5p, hsa-miR-6754-3p, hsa-miR-942-5p, hsa-miR-6740-3p, hsa-miR-92a-3p, hsa-miR-6845-3p, hsa-miR-4778-5p, hsa-miR-335-5p, hsa-miR-6873-3p
